GO term: lysophosphatidic acid binding
Species: Gallus gallus
Database: Gene Ontology annotations
Description: Binding to lysophosphatidic acid (LPA), a phospholipid derivative that acts as a potent mitogen due to its activation of high-affinity G protein-coupled receptors.
Identifier: GO:0035727
Synonyms: LPA binding
Parent terms: is a phospholipid binding; is a anion binding; is a carbohydrate derivative binding
Aspect: molecular function
Evidence codes: IBA biological aspect of ancestor; IEA electronic annotation; ISS sequence or structural similarity

Genes annotated directly (2):
- GAP43 (growth associated protein 43): enables, IBA
- VIL1 (villin 1): enables, IEA; ISS

Genes annotated directly: enables, IEA (4):
PPT1 CLN6 TPP1 LPAR4
